# PMC7505075-peerj-08-9822-s006.xlsx-X Up DAmiRNAs Oocyte Targets-Genesymbol

Organism: Homo sapiens
Source: Enrichr library Rummagene signatures
Set type: gene sets mined from supplementary tables of open-access papers
Resource: https://rummagene.com/

Labelled up (223):
ABL1, ACBD3, ACVR2A, ADAM10, AKAP11, ALKBH2, ANK3, APH1B, ASPHD1, ASPM, ATRX, AZIN1, BIRC6, BRCA2, BYSL, CA9, CARM1, CDC27, CDH23, CEBPG, CECR2, CENPE, CENPF, CEP192, CFB,
CHUK, CLIP1, CMYA5, CNOT6L, COPA, CREBBP, CSE1L, CSTF1, CTR9, CTSZ, CTTN, CUL7, CUX2, DBN1, DCAF7, DCLK2, DDX25, DENND4C, DHX40, DIP2B, DKK2, DNAJA1, DOCK7, DOCK9, DPP8,
EDEM2, EFEMP1, ELOVL6, EPB41L4B, ESPL1, ESRP1, ETFA, EYA1, FAM149A, FAM169A, FAM184A, FAM20B, FARP1, FARSB, FHIP2A, FRAT1, FRYL, GDF9, GIGYF2, GLCE, GNB1, GNPDA2, GNPTAB, GPCPD1, GTPBP4,
HDAC1, HMCN1, HPS3, IARS1, INSIG2, IQCB1, ITGA2, ITGAE, ITGB1, ITSN1, JAG1, KCMF1, KCTD3, KIAA0753, LCA5, LCMT2, LINGO2, LRRC8B, LYPLAL1, MAD2L1BP, MAL2, MAP3K1, MAP4K5, MARF1, MBD4,
MCC, METTL9, MFSD6, MYADM, MYO5B, MYO6, NAA15, NAMPT, NCOA4, NEDD4L, NFATC3, NFRKB, NIPBL, NOP58, NRDC, NRSN1, NSF, NUFIP2, NUP107, NUP98, OSBPL8, PAN2, PAN3, PAPOLA, PARN,
PATJ, PDHA1, PDIA6, PDS5B, PEX10, PGM2, PIGW, PIP5K1C, PLEKHB2, PLEKHG1, POLR3K, PPP2R1B, PRKCH, PROSER1, RAB7A, RAD50, RALGPS2, RAPGEF4, RERE, REV1, REV3L, RFX7, RHOQ, RIC3, RNF169,
RNF19B, ROBO1, RPL15, RPL35A, RTF1, SEC16B, SEC61A2, SETX, SF3A3, SFRP1, SLC15A4, SLC16A1, SLC16A11, SLC1A5, SLC39A10, SLC39A12, SLC44A5, SLC6A8, SLC7A6OS, SMAD2, SMARCC2, SMC4, SNAP23, SNX25, SORL1,
SP140, SP140L, SPIRE1, SPPL2B, SRPK2, SRSF2, ST13, ST13P4, ST13P5, STRAP, STRBP, STT3B, SUPT16H, SYTL2, TADA2A, TBC1D14, TENT4A, TEX10, TFG, TIPARP, TIPE1, TMEM39A, TMEM9B, TP53BP2, TP53I13,
TRPT1, TTN, TUBG2, TYW1, TYW1B, UBB, UBE2N, UBE2NL, UBIAD1, USP37, USP46, USP48, VAPA, VCL, XPOT, YBX2, ZBTB43, ZBTB5, ZC3H14, ZFR, ZFX, ZMYND8, ZNF280D

Study: PMC7505075
